# T helper 1(Th1) cell, Kidney

Organism: Homo sapiens
Source: CellMarker 2.0
Tissue: Kidney
Condition: normal

Marker genes (1):
- CCR6 (C-C motif chemokine receptor 6): experiment (PMID 33717080)

Cell Ontology: CL:0000545
Papers: A Functional Variant rs3093023 in CCR6 Is Associated With IgA Nephropathy by Regulating Th17 Cells in a North Han Chinese Population. Frontiers in immunology 2021 (PMID 33717080)
